DOK5 (Homo sapiens): relations recorded in curated interaction databases

DOK5 interacts with AHDC1 (IntAct/BioGRID) [PMID 25814554]; ATF3 (IntAct/BioGRID) [PMID 25814554]; BNIP3L (IntAct/BioGRID/HPRD) [PMID 16189514]; CCDC6 (BioGRID) [PMID 11470823, 15286081]; CCDC85B (IntAct/BioGRID/HPRD) [PMID 16189514]; CDCA4 (IntAct/BioGRID) [PMID 25814554]; DOK3 (IntAct/BioGRID) [PMID 25814554]; EGFR (IntAct/BioGRID) [PMID 16273093]; FANCG (IntAct/BioGRID) [PMID 25814554]; IGF1R (HPRD) [PMID 12730241]; INSR (HPRD) [PMID 12730241]; NTRK2 (HPRD) [PMID 16647839]; NTRK3 (HPRD) [PMID 16647839]; OLIG1 (IntAct/BioGRID) [PMID 25814554]; OPRM1 (IntAct/BioGRID) [PMID 23840749]; PCM1 (BioGRID) [PMID 11470823, 15286081]; PFDN5 (IntAct/BioGRID) [PMID 32296183]; RAI2 (IntAct/BioGRID) [PMID 25814554]; RET (BioGRID/HPRD) [PMID 11470823, 15286081]; SCOC (IntAct/BioGRID) [PMID 25814554]; TSC1 (IntAct/BioGRID) [PMID 25814554]; WIZ (IntAct/BioGRID) [PMID 25814554].